# TFIIA-class transcription factor complex binding

Organism: Caenorhabditis elegans
Source: Gene Ontology annotations
Aspect: molecular function
Evidence codes: IEA electronic annotation; IPI physical interaction

Binding to a general RNA polymerase II transcription factor belonging to the TFIIA complex, one of the complexes involved in formation of the preinitiation complex (PIC) by RNA polymerase II and defined as a basal or general transcription factor.

Genes annotated directly (1):
- tbp-1 (TATA-box-binding protein): enables, IPI with UniProtKB:P32773 (has input pqn-51) PMID:8415761; IEA

Identifier: GO:0001092
Synonyms: TFIIA-class transcription factor binding
Parent terms: is a RNA polymerase II general transcription initiation factor binding
